# diffuse cutaneous mastocytosis

Organism: Rattus norvegicus
Source: Rat Genome Database disease ontology annotations
Evidence codes: ISO sequence orthology

Genes annotated directly (1):
- Kit (KIT proto-oncogene receptor tyrosine kinase): ISO from ClinVar PMID:11208730

Identifier: DOID:3665
Parent terms: is a cutaneous mastocytosis
